Abl2
Mus musculus, miEAA, miRTarBase mature

microRNAs (21):
- mmu-miR-302a-3p
- mmu-miR-5127
- mmu-miR-302b-3p
- mmu-miR-340-5p
- mmu-miR-129-1-3p
- mmu-miR-3085-3p
- mmu-miR-669b-5p
- mmu-miR-295-3p
- mmu-miR-324-3p
- mmu-miR-3064-5p
- mmu-miR-301b-3p
- mmu-miR-294-3p
- mmu-miR-150-5p
- mmu-miR-291a-3p
- mmu-miR-129-2-3p
- mmu-miR-19b-3p
- mmu-miR-302d-3p
- mmu-miR-5125
- mmu-miR-541-5p
- mmu-miR-105
- mmu-miR-3110-5p
